# congenital myasthenic syndrome 2A

Organism: Drosophila melanogaster
Source: Alliance of Genome Resources disease annotations
Evidence codes: IEA electronic annotation

A congenital myasthenic syndrome characterized by autosomal dominant inheritance of postsynaptic neuromuscular junction defects, early-onset progressive muscle weakness, and prolonged opening and activity of the acetylcholine receptor channel that has material basis in heterozygous mutation in the CHRNB1 gene on chromosome 17p13.

Associated genes (2):
- nAChRalpha1 (nicotinic Acetylcholine Receptor alpha1): implicated via orthology, IEA based on CHRNB1 (Hsa)
- nAChRbeta1 (nicotinic Acetylcholine Receptor beta1): implicated via orthology, IEA based on CHRNB1 (Hsa)

Identifier: DOID:0110681
Synonyms: CMS2A; CMS IIA; congenital myasthenic syndrome 2A slow-channel
Parent terms: is a autosomal dominant disease; is a congenital myasthenic syndrome
